Organism: Homo sapiens
Source: DisGeNET, all sources
Class: Pathologic Function

Score 0.1 to 0.3 (18):
F2, F10, F13A1, F13B, NPM1, NUMA1, PML, PRKAR1A, RARA, STAT3, STAT5B, ZBTB16, KIF23, BCOR, NABP1, TBL1XR1, FIP1L1, IRF2BP2

Disease: Oral cavity bleeding
UMLS: C4022608
